# neovascular inflammatory vitreoretinopathy

Organism: Drosophila melanogaster
Source: Alliance of Genome Resources disease annotations
Evidence codes: IEA electronic annotation

A retinal and vitreous disease characterized by ocular inflammation, vascular dropout, large spots of hyperpigmentation, neovascularization of the peripheral and posterior retina, vitreous hemorrhage, and retinal detachment that has material basis in heterozygous mutation in the CAPN5 gene on chromosome 11q13.5.

Associated genes (5):
- Cat (Catalase): marker via orthology, IEA based on CAT (Hsa)
- CatB (Catalase B): marker via orthology, IEA based on CAT (Hsa)
- CG43366 (uncharacterized protein): marker via orthology, IEA based on SERPINF1 (Hsa)
- Spn85F (Serpin 85F): marker via orthology, IEA based on SERPINF1 (Hsa)
- arr (arrow): implicated via orthology, IEA based on LRP5 (Hsa)

Identifier: DOID:9719
Synonyms: ADNIV; CAPN5-RELATED CONDITION; neovascular inflammatory vitreoretinopathies; neovascular inflammatory vitreoretinopathy, autosomal dominant; proliferative vitreoretinopathies; proliferative vitreoretinopathy
Parent terms: is a retinal disease; is a vitreous disease
